# ARRB1

Organism: Homo sapiens
Source: Harmonizome dataset Hub Proteins Protein-Protein Interactions
Set type: hub protein
Association: protein-hub protein associations from aggregated protein-protein interaction data
Measurement: association by data aggregation

arrestin, beta 1. Members of arrestin/beta-arrestin protein family are thought to participate in agonist-mediated desensitization of G-protein-coupled receptors and cause specific dampening of cellular responses to stimuli such as hormones, neurotransmitters, or sensory signals. Arrestin beta 1 is a cytosolic protein and acts as a cofactor in the beta-adrenergic receptor kinase (BARK) mediated desensitization of beta-adrenergic receptors. Besides the central nervous system, it is expressed at high levels in peripheral blood leukocytes, and thus the BARK/beta-arrestin system is believed to play a major role in regulating receptor-mediated immune functions. Alternatively spliced transcripts encoding different isoforms of arrestin beta 1 have been described. [provided by RefSeq, Jan 2011] (NCBI Entrez Gene Database, 408)

Genes (250):
SRC, NDUFS1, GNMT, TPM4, ARRB1, RTN3, F2RL1, RGS3, SON, HNRNPA3, MAP3K1, PIK3R2, BMPR2, CDC42, MAPK3, RTF1, ROCK1, DNAJB6, CMBL, H1-2, PRMT5, MAP3K14, KCTD3, EEF1A2, CALD1,
BOP1, KHK, H1-10, TTN, CPA1, VIM, HDLBP, UBB, PPM1A, JAK1, YBX1, SNRPD1, NEDD4, ATR, AGTR1, JUN, H4C1, HAX1, FASN, KIF26A, LRP4, ACTA1, HNRNPH1, TCOF1, MPRIP,
YWHAG, AP2A1, DDX27, ACTBL2, PPIA, HNRNPM, CFL1, MYL12B, POTEKP, ARR3, UBA52, DGKG, POLR1A, PTH1R, MYH9, CYTH2, H3-3A, STK38, APLP1, H2AX, USP24, HCK, ALYREF, SF3B2, SRRM2,
UBC, HSPA7, NFKBIA, STXBP5, GNPAT, YES1, RAB1A, KPNA3, INA, MAP1B, POLR2E, NOLC1, ENO1, KTN1, YWHAE, WDR77, SDC3, KIF2C, YWHAZ, RPS2, SCYL2, RBM10, CCL14, CCR2, ZRANB2,
AKAP12, RHO, RPS3A, NAA10, HNRNPU, POLR1C, MYL6, IGF1R, TUBB, RPL22, CCR5, RPL7L1, PLA1A, ARRB2, THRAP3, DVL1, NUCLEOLIN, TMPO, AKT1, RAB11FIP5, G3BP1, CKAP4, CSNK2A1, RPL7A, NPM1,
NOP10, LIMA1, H2AC11, ZBTB43, SAG, CXCR4, MAPK1, HNRNPA1, ADRB1, IGF2BP2, PTCH2, XRCC5, GRK2, EIF3I, CSN2, MAP2K3, PTAFR, AP3D1, ADRB2, AP3B1, CXCR2, PRP4K, PES1, POLR1E, ITCH,
TUBA4A, DGKH, YY1, MAPK14, PKM, CHRM1, CLTA, S100A9, SPIN1, OPRM1, SPTAN1, RPS8, YWHAH, BCLAF1, DHRS2, ADRA2A, CHD1, CALM1, HDGFL2, DPY30, MATN2, ARHGAP32, MAPK10, HNRNPK, YWHAB,
HSPA9, FGR, TOP2A, PDE4D, ACACA, DNAH3, DGKZ, HSP90AA1, CD164, CNGA3, ATP5F1B, STK38L, HSPA8, AP2B1, NFE2L2, RALGDS, MYH1, SLC9A5, P4HB, DMD, YWHAQ, MDM2, MAP2K4, ZYX, OPRK1,
POLR1G, H2AC21, TUBB2A, ARF6, RPS27A, MAP3K5, NSF, CTTN, TUBA1C, DVL2, RAF1, FLNA, ARPC5, BACH2, H2BC17, C5AR1, DNM1, CHUK, TRHR, AP2S1, MYO1C, DKC1, HSPA1A, RPS17, TMOD3,
DGKE, EIF4B, LRP1B, CPNE8, PPM1B, IKBKB, RANBP9, TUBA3C, PIK3C2A, OPRD1, ACTB, HSPA5, KIF3A, PTHLH, ANXA2, TRAF6, RPL3, SREBF2, RPL6, CSK, FZD1, GSN, PFKFB3, CLTC, ATP5F1A

Link: http://www.ncbi.nlm.nih.gov/gene/408
